Prostate_Wang02_25genes
Homo sapiens, GeneSigDB

Table 1 Candidate genes responsive to (-) epigallocatechin-3-gallate in human prostate cancer LNCaP cells* Based on at least two independent hybridization experiments. The complete list of genes in the microarray can be found in the web
site at http://www.nen.com/products/clone_FA1.html.
^Response detected in both experiments.

Tissue: Prostate
Study organism: Human
Platform: Custom cDNA Array
Source paper: PMID 12175522, table11

Genes (24):
STK39, PGK1, PDGFRA, DCLK1, SGK1, MAPK1, PTPRZ1, ATM, DUSP11, PTPN6, PRKG1, PTPRC, MVK, ALDH18A1, ADK, PTPN2, PRKCA, PTPRN2, AK2, DDR1, PTPRO, PTPRG, CDK8, ACP3
